Disease: autosomal recessive congenital ichthyosis 6
Species: Drosophila melanogaster
Database: Alliance of Genome Resources disease annotations
Description: An autosomal recessive congenital ichthyosis characterized by generalized ichthyosis, hyperkeratosis, parakeratosis and moderate acanthosis that has material basis in homozygous or compound heterozygous mutation in the NIPAL4 gene on chromosome 5q33.
Identifier: DOID:0060715
Synonyms: ARCI6; autosomal recessive congenital ichthyosis, NIPAL4-related; ichthyosis, NIPAL4-related; NIPAL4-RELATED CONDITION; NIPAL4-RELATED DISORDERS
Parent terms: is a autosomal recessive congenital ichthyosis
Evidence codes: IEA electronic annotation

Associated genes (1):
- spict (spichthyin): implicated via orthology, IEA based on NIPAL4 (Hsa)
